Gene list: 17206280-TableS1C
Species: Homo sapiens
Database: Harmonizome dataset GeneSigDB Published Gene Signatures
Study: PMID:17206280
Link: http://genesigdb.org/genesigdb/signaturedetail.jsp?signatureId=17206280-TableS1C
Set type: PubMedID
Association: gene-PubMedID associations by PubMedID of publication reporting gene signature
Measurement: association by data aggregation

Genes (132):
WNK1 CPE BCAR1 FBLN2 TNFRSF1A C3 ANGPT2 CCR1 COL18A1 FERMT2 FLOT2 TNFSF12 VCAN MMP13 CXCL1 TIE1 TNFAIP2 VEGFD EGFR HCK ELN THBS2 CSF1R FLT1 PDGFA
JAK1 PCSK5 ADAM19 IGFBP5 AOC3 ACVRL1 COL4A2 MMP3 CCL5 KIT FGFR1 C5AR1 CCR2 TLR6 LAMA4 PRKCI ADAM8 PIM1 ANXA2 MAPKAPK2 PRKAR2A ITGA6 PIM2 CCN1 MMP12
COL4A1 COL15A1 COL5A2 CD9 GAS6 CD34 CCN3 CXCL9 CDH5 MFGE8 CXCR3 ISG15 ADAM12 COL1A2 CXCL13 EPAS1 COL3A1 PRKCH COL5A1 DDR1 CCL2 CXCL10 SGK1 IGFBP3 NEK4
BUB1 RHOA MMP14 NID2 PPARG DMPK ACE ACKR3 HSPG2 KDR CCL7 CD93 IGFBP4 CCN2 ROCK1 PTK2 COL13A1 THBS1 AEBP1 COL8A1 F11R IL1B MAP2K4 BMP1 C1QA
FLT4 ANPEP MERTK SERPING1 C2 FN1 PDGFRB C1QC CDH11 PDPN TRIB3 ADAM5 NID1 IL1RN CMTM8 COL6A3 VCAM1 COL6A1 STAB1 FPR1 C1QB CDH2 CXCR4 ENG CD14
C3AR1 PDGFRA ADAM10 PRKCB NRP1 APP CCR5
